Organism: Homo sapiens
Source: Harmonizome dataset GeneSigDB Published Gene Signatures
Set type: PubMedID
Association: gene-PubMedID associations by PubMedID of publication reporting gene signature
Measurement: association by data aggregation

Genes (78):
ARHGEF4 EFNB1 EFNB2 FGFR1 MGAT4A ITIH3 GNA11 TPST1 PLCH1 MORC4 ZSWIM8 CALM1 CCN2 KCTD7 WDFY3 PLVAP SGCB PLCG1 PCDHGC5 MYRIP NPR1 ECM1 NR3C2 DUSP6 HRK
CACNB3 VAMP1 PXDN ETS2 LGR5 PCLO CLIP2 GPM6B ARHGEF10 PARD3 DPEP1 CSRP2 ITSN1 RGL1 SCAF4 AMZ2 PRKD2 DGKD DCHS1 S100A13 BMP2 MAMLD1 CEACAM6 PPFIA1 DENND3
PTK2 POU4F1 SLC27A3 PDE8B RAPGEF3 TRAF3IP2 LILRA2 SIN3B RCBTB2 CAMSAP2 CCL17 DLG3 UBR4 SEMA6A TFIP11 DYRK3 LARGE1 MARCKSL1 GTF2IRD1 LCK JUP ATG4A KIR3DL2 CHD7 PDGFA
PPP3CC KCNK12 ZNF423

Set: 17760805-SuppTableS2a
Study: PMID:17760805
Link: http://genesigdb.org/genesigdb/signaturedetail.jsp?signatureId=17760805-SuppTableS2a
